# HMX2 (H6 family homeobox 2)

Organism: Homo sapiens
Source: ChEA3 tissue library, adipose
Content: genes co-expressed with the factor in samples of this tissue

Co-expressed genes (300):
UBQLN1P1, OR5L1, ARL2BPP10, BNIP3P6, SMIM11P1, SKP1P3, RP11-466P24.5, RARRES2P10, RPL12P40, RP11-46P12.1, NTAN1P3, ZNF519P1, AC024162.2, GRM8, MTCYBP10, RP11-146F11.2, DUX4L33, GRXCR1, OR10G7, KRT18P23, CDY20P, CDY18P, DUTP4, OR4A21P, RP11-197P3.1,
RP11-123J14.4, RP1-172N19.4, CTD-2377D24.2, RP11-344N17.9, AC010731.6, RAB28P3, C11orf98P1, GLULP6, TBC1D3P3, SLC5A4P1, AC009947.5, TPRX2, RPL12P43, GCSHP2, OTOP1, ERVV-2, ARF1P1, RBPMS2P1, FIMP1, KB-1042C11.1, ARL6IP1P2, TMEM270, TRPM8, ATP5MFP1, ZNF92P2,
CTB-113I20.1, RPL35P8, RP11-98L5.5, CTD-3051L14.13, OR10U1P, PRM1, LHX3, MTCYBP8, RP11-97O12.3, RP11-15D14.1, DMAC1P1, FGF6, SOCS2P1, ST6GALNAC2P1, AC009133.22, OPN1MW2, SIGLEC28P, RP11-498M14.2, GJA8, ENO1P2, ATP5F1AP8, DYNLL1P7, RP11-472F21.1, RP11-46D6.5, RP11-200A13.3,
CYCSP43, RP11-432M8.20, RP11-846F4.14, TSPY20P, AP000949.1, GS1-466O4.3, RP11-575M4.1, RP11-168P6.2, RP11-25D10.1, OR13Z1P, RP11-107P7.2, RP11-339A11.3, HOMER2P2, RP11-420H19.2, SV2A, PRAMEF31P, RAP1BP3, OR6C72P, PPIAP17, LL0XNC01-177E8.2, RNASEH1P1, MAGEB1, CTD-2128F4.1, CTD-2230M5.3, OR4A19P,
SAPCD2P1, FTLP13, TBC1D3P7, RFPL4AP5, NDUFA5P12, CTD-2266L18.1, RP11-14J7.7, IGKV2-10, USP9YP30, CLUHP1, AK4P5, ZNF90P2, DNAAF11P1, AC006335.6, CTD-2206N4.1, RP11-266E8.2, RP11-345P4.11, AC226150.3, DBIP1, RP1-232L24.1, RPIAP1, OR2W4P, HSPD1P15, LL22NC03-75A1.9, RP11-427E4.1,
HMGB3P26, OR4N5, AC138517.5, AF013593.1, TRIM60P16, AC010153.3, OR2Y1, RP11-113D6.9, RP11-111A24.1, ZNF70P1, APOBEC3AP1, IGFL1P2, RP11-61K20.1, FGFR3P6, IFNL4P1, ELOCP30, RP11-63K6.5, EEF1A1P37, RP11-550I15.1, OR5F1, RP11-131J4.12, HLA-DQB3, EXTL2P1, CTB-60E11.11, RP11-536C10.21,
LCE3E, RP11-163O19.11, YWHAEP4, RP11-164A6.1, AC007322.1, DEFB121, OR10B1P, RP11-419L9.1, OR4X1, RP11-260A9.1, TEX13B, OR4B2P, PRAMEF29P, AF146191.8, OR5P3, CYCSP11, SUB1P2, RCC2P3, IQCF6, RAB28P4, RP11-10I6.2, NPPB, CH17-60O17.6, RP11-380I10.3, TRIM15,
NMD3P2, LL22NC03-48A11.14, RP1-142F18.2, RP11-375N15.1, RP11-38O14.6, FAM166AP3, RP11-635O16.1, RP11-993B23.1, AC073143.1, RP11-432M8.1, OR8L1P, SRD5A3P1, AKR1B1P8, UGT1A13P, EEF1DP6, SNRPCP14, CYCSP22, SSX9P, DNM1P38, RP1-202I21.3, AP003385.2, SIGLEC21P, RP4-736I12.1, RP11-539D10.2, RP11-640A1.4,
IRX1P1, IGHV8-51-1, RP11-221H10.1, MTNR1A, RBM22P1, RP1-53C18.3, GBX2, ISCA1P3, CRPP1, SIAH1P1, MOB1AP1, OR5BN2P, AC068287.1, NDUFA12P1, SDR42E1P2, OR14J1, RBM11P1, RP11-276H19.4, RP11-272G22.3, CTD-2197M16.1, HIGD1AP5, OR4Q2, RP11-224P11.1, RP1-20N18.4, RP5-1025A1.2,
RP4-593A12.1, AC092642.1, C2orf69P2, ECEL1P1, HAUS8P1, AC139085.2, OR6C1, CDCA4P3, USP9YP18, ARL2BPP4, IGHVIII-13-1, RP11-408E5.6, RPS14P7, FMO11P, MRPL57P1, RP11-407A16.8, RP11-588F10.1, PLA2G2E, DLGAP5P1, RP4-620E11.5, AC007064.22, AC073135.4, OR4U1P, RP11-541G7.4, MTCYBP9,
LRRC34P2, RP11-42L13.3, OR4A10P, RP11-504E21.1, CH17-223I5.10, TSPY25P, USP17L5, RP11-545G3.2, ABHD17AP8, RP3-393B19.1, AC016724.6, RPL31P53, RP13-77O11.8, SSX15P, RNF138P2, BPY2, BPY2B, BPY2C, RP11-434D2.8, PFN3, AC171558.1, AC106883.1, TRAV32, RP11-529A4.5, OFD1P8Y,
RPL19P1, RP11-529O20.2, DUX4L31, MLNR, DRAXINP1, NUP58P1, RP11-393N21.1, BORCS8P1, RP11-19H6.1, AC133104.2, PDLIM1P3, LL22NC03-23C6.12, RP5-1128N12.2, CTC-280C13.1, RP11-699A7.1, IGLVIV-59, RP3-378P9.1, RP11-88I21.1, RP11-10F11.4, RP11-318G8.1, RP1-281E18.1, RP11-715L17.1, FTH1P6, AC073465.2, TBC1D3P6
